Organism: Homo sapiens
Source: Harmonizome dataset NURSA Protein Complexes
Set type: protein complex
Association: protein-protein complex associations by identification of protein in complex recovered using IP-MS
Measurement: protein complex by immuno-precipitation followed by mass spectrometry

Genes (50):
CCAR2, CHAMP1, CNNM4, DDX21, DDX39A, DDX5, EHBP1L1, FLII, HDAC2, HNRNPM, HNRNPU, HSPA1B, HSPA2, HSPA5, HSPA6, HSPA8, HSPB1, INPP5B, IPO5, LAS1L, LRRC10, MGMT, MTREX, MYG1, NOL9,
OCRL, PELP1, POLR2E, RAB38, RAD52, RPL10A, RPL13, RPL18, RPL7, RPL8, SENP3, SQSTM1, TANC2, TEX10, TOP2A, TOP2B, TRMT1L, TUBA1C, TUBA3E, TUBB, TUBB2A, TUBB4B, TUBB6, VIM, WDR18

Set: BL751 (PELP1)
